# mitochondrial depolarization (GO:0051882)

Organism: Homo sapiens
Source: miEAA, GO Annotations indirect mature

microRNAs (66):
hsa-miR-1233-5p, hsa-miR-17-3p, hsa-miR-5591-5p, hsa-miR-455-3p, hsa-miR-3173-3p, hsa-miR-509-3-5p, hsa-miR-6870-5p, hsa-miR-4720-5p, hsa-miR-5008-5p, hsa-miR-920, hsa-miR-4999-5p, hsa-miR-765, hsa-miR-4799-3p, hsa-miR-4418, hsa-miR-615-3p, hsa-miR-218-5p, hsa-miR-4511, hsa-miR-4498, hsa-miR-7111-5p, hsa-miR-203a-3p, hsa-miR-484, hsa-miR-5698, hsa-miR-6787-5p, hsa-miR-548b-3p, hsa-miR-324-3p,
hsa-miR-4300, hsa-miR-125b-5p, hsa-miR-4779, hsa-miR-149-5p, hsa-miR-29a-3p, hsa-miR-4718, hsa-miR-6726-5p, hsa-miR-6778-5p, hsa-miR-8073, hsa-miR-4508, hsa-miR-509-5p, hsa-miR-423-5p, hsa-miR-3621, hsa-miR-3184-5p, hsa-miR-4723-5p, hsa-miR-4695-5p, hsa-miR-583, hsa-miR-6090, hsa-miR-4781-5p, hsa-miR-6802-5p, hsa-miR-6891-5p, hsa-miR-7106-5p, hsa-miR-342-3p, hsa-miR-744-5p, hsa-miR-5001-5p,
hsa-miR-6825-5p, hsa-miR-1908-5p, hsa-miR-3622b-5p, hsa-miR-7854-3p, hsa-miR-4492, hsa-miR-221-5p, hsa-let-7b-5p, hsa-miR-6815-5p, hsa-miR-762, hsa-miR-185-3p, hsa-miR-6865-5p, hsa-miR-663a, hsa-miR-5588-5p, hsa-miR-6827-5p, hsa-miR-30a-5p, hsa-miR-1537-5p
